Organism: Xenopus laevis
Source: Alliance of Genome Resources disease annotations
Evidence codes: IEA electronic annotation

Associated genes (17):
- bmi1.L (BMI1 proto-oncogene, polycomb ring finger L homeolog): implicated via orthology, IEA based on BMI1 (Hsa)
- bmi1.S (BMI1 proto-oncogene, polycomb ring finger S homeolog): implicated via orthology, IEA based on BMI1 (Hsa)
- ezh2.L (enhancer of zeste 2 polycomb repressive complex 2 subunit L homeolog): implicated via orthology, IEA based on EZH2 (Hsa)
- ezh2.S (enhancer of zeste 2 polycomb repressive complex 2 subunit S homeolog): implicated via orthology, IEA based on EZH2 (Hsa)
- pax2.L (paired box 2 L homeolog): implicated via orthology, IEA based on PAX2 (Hsa)
- pax2.S (paired box 2 S homeolog): implicated via orthology, IEA based on PAX2 (Hsa)
- sall1.L (spalt-like transcription factor 1 L homeolog): implicated via orthology, IEA based on SALL1 (Hsa)
- sall1.S (spalt-like transcription factor 1 S homeolog): implicated via orthology, IEA based on SALL1 (Hsa)
- six2.L (SIX homeobox 2 L homeolog): implicated via orthology, IEA based on SIX2 (Hsa)
- six2.S (SIX homeobox 2 S homeolog): implicated via orthology, IEA based on SIX2 (Hsa)
- suz12.L (SUZ12, polycomb repressive complex 2 subunit L homeolog): implicated via orthology, IEA based on SUZ12 (Hsa)
- tek.L (TEK receptor tyrosine kinase L homeolog): implicated via orthology, IEA based on TEK (Hsa)
- tek.S (TEK receptor tyrosine kinase S homeolog): implicated via orthology, IEA based on TEK (Hsa)
- vegfa.L (vascular endothelial growth factor A L homeolog): implicated via orthology, IEA based on VEGFA (Hsa)
- vegfa.S (vascular endothelial growth factor A S homeolog): implicated via orthology, IEA based on VEGFA (Hsa)
- wt1.L (WT1 transcription factor L homeolog): implicated via orthology, IEA based on WT1 (Hsa)
- wt1.S (WT1 transcription factor S homeolog): implicated via orthology, IEA based on WT1 (Hsa)

Disease: renal Wilms' tumor
Identifier: DOID:5176
Synonyms: kidney Wilms tumor; nonanaplastic renal Wilm's tumor; nonanaplastic renal Wilm's tumour; nonanaplastic renal Wilms tumor; renal Wilms' tumour
Parent terms: is a nephroblastoma
